Gene set: PARKINSONS MOTOR SUBTYPE (TREMOR TO POSTURAL INSTABILITY/GAIT DIFFICULTY SCORE RATIO)
Species: Homo sapiens
Database: Enrichr library GWAS Catalog 2025
Set type: genes mapped to variants associated with a trait
Resource: https://www.ebi.ac.uk/gwas

Genes (23):
ADAMTS16, ADGRE3, AKAIN1, BTRC, CD300LD, CEP20, CYP26B1, FBLN1, NDST4, OPCML, PCDH15, PDGFD, PLXNA4, PPP1R13L, PRAG1, RASGEF1B, RNF216, RPL10L, SGK1, STK32B, TAFA2, TNFRSF10B, XRN1
